Set: alg13
Species: Homo sapiens
Database: Harmonizome dataset GeneRIF Biological Term Annotations
Description: ALG13, UDP-N-acetylglucosaminyltransferase subunit. The protein encoded by this gene is a subunit of a bipartite UDP-N-acetylglucosamine transferase. It heterodimerizes with asparagine-linked glycosylation 14 homolog to form a functional UDP-GlcNAc glycosyltransferase that catalyzes the second sugar addition of the highly conserved oligosaccharide precursor in endoplasmic reticulum N-linked glycosylation. Multiple transcript variants encoding different isoforms have been found for this gene. [provided by RefSeq, Dec 2009] (NCBI Entrez Gene Database, 79868)
Set type: biological term
Association: gene-biological term associations from literature-supported statements describing functions of genes
Measurement: association by literature curation

Genes (3):
- ALG13 (ALG13 UDP-N-acetylglucosaminyltransferase subunit)
- ALG14 (ALG14 UDP-N-acetylglucosaminyltransferase subunit)
- MIR34A (microRNA 34a)
